# mitochondrial phosphate ion transmembrane transport

Organism: Gallus gallus
Source: Gene Ontology annotations
Aspect: biological process
Evidence codes: IEA electronic annotation

The process in which a phosphate ion is transported across a mitochondrial membrane, into or out of the mitochondrion.

Genes annotated directly (1):
- SLC25A3 (solute carrier family 25 member 3): involved in, IEA

Identifier: GO:1990547
Parent terms: is a phosphate ion transmembrane transport
